Organism: Homo sapiens
Source: ChEA3 tissue library, liver
Content: genes co-expressed with the factor in samples of this tissue

Co-expressed genes (300):
HSPE1P7, BRWD1P3, RP11-212D19.4, CTD-2124B8.2, AC004022.7, PHKBP2, RP11-621H8.1, KB-1410C5.1, TREML5P, TRAJ26, CH17-219N22.1, RPL12P47, RP11-349A22.2, CYCSP43, TRAJ17, TRAV40, MTCO2P33, TRAV34, TRBV29OR9-2, RP11-347C12.9, RP11-6J24.3, TRAJ21, PDCL2P2, ZC2HC1B, LUZP4P1,
RP3-425P12.4, FHL5, HMGB3P1, MTND4LP9, TRAJ6, RP11-392A14.9, RP11-318G8.1, RP1-144C9.2, RP11-447L10.1, LCN6, TRAJ12, HSPA8P6, AC017035.2, AL022237.3, RP11-740N7.3, AC073069.2, TTLL13, LSM1P1, RP5-877J2.1, C16orf89, RP11-405L18.4, TRAJ13, AC011742.3, RP11-707G14.8, ARGFX,
RP11-15H20.2, AADACL2, CUL4AP1, RP11-317N8.4, EIF2S2P3, RP11-5P18.1, MRPL51P2, RP11-146D12.6, RP11-327I22.3, FREY1, IMMP1LP1, TRAV12-1, RP11-270F18.2, AL358113.1, RP11-762B21.5, RPL7AP2, GOLGA6L3P, MRPL57P8, MYL6BP1, GJE1, RP11-472F19.1, RP11-676M6.1, SLC2A3P4, RP11-12D24.6, PLP1,
STX5, TRAJ7, HNRNPA1P3, ZP2, RAD23BP1, SUMO2P14, RPL35AP3, AGGF1P8, RP11-395L14.17, TRIM39-RPP21, RP11-767L7.2, CASQ2, GPR4, ADAMTS8, MROH8, EBAG9P1, GYG1P2, DPY19L1P2, RP11-212D19.5, RPL23AP50, GOLGA6L17P, EEF1B2P7, BANF1P1, TRAJ27, ADGRA1,
RP11-694I15.7, LAGE3P1, RP11-25L5.2, GFRA2, AC007327.6, PI16, RP11-337A23.5, SPDYE22P, AP000445.1, CRYGS, AC073052.1, SETP17, RP11-108F13.2, UBTFL10, RP11-253I19.4, NRTN, RP11-589M4.2, NDUFB4P9, FAM25EP, HERC2P7, RP11-410C4.2, AMPD1, GLDCP1, PHB1P7, OR5B21,
BMP6P1, XXBAC-BPGBPG34I8.2, CIMIP7, ASS1P12, GALNT16, DNM1P38, UGT2A2, RP11-613M10.9, OCM, CTD-2522E6.4, AC024937.2, SRD5A3P1, RP11-613C6.4, RP11-2H8.3, AC083822.2, RP5-837J1.1, MTCO3P43, RP11-106E7.1, DADB-127H9.10, MTND3P1, UPK3BP1, RP11-536P16.2, RP11-1074O12.1, CYP4F36P, RP11-90E9.1,
CTC-325H20.7, HSBP1P1, RPL9P29, PRAC1, RP11-550A18.1, NNMT, HIGD1AP11, CTD-2350C19.5, ADCYAP1R1, UCMA, CYCSP24, CDH12P1, CDH12P3, RP11-974F13, BTBD18, RP11-109N23.1, CDH12P4, RPL36AP15, MTATP6P11, OR7E100P, VN1R28P, OR11M1P, KATNBL1P2, RPL7AP13, CYP51A1P3,
MTCO3P29, RP11-407N8.4, RP11-439M15.1, OPN5, SYF2P2, SETP2, RP11-479F13.1, DAZ1, RPS27P1, EXOC7P1, TRIM51, RP11-157L3.3, PHF2, RP11-317F20.2, OR5AU1, NDFIP1P1, RPL31P58, ASCL4, AC090945.1, RP11-277I20.2, TMEM132E, RP11-478H16.1, HMGB1P14, AF196972.4, RP11-123N4.4,
RP11-472I20.6, CTD-2545G14.2, MTND3P23, COX6A1P3, AC105052.1, RP11-120K18.3, HELT, RPL21P23, CTD-3236F5.1, RPL7AP60, RP1-181J22.1, RP4-740C4.5, AC009362.2, MRPL57P3, CFD, RP11-666O2.5, PIWIL2, MED28P1, RP11-534I8.1, RP11-62H7.2, RP11-1006G14.3, CCDC73, AC002519.6, HNRNPA1P20, RP13-13A3.1,
MTND6P5, AC145212.2, TSSK3, RP11-34P13.16, CTB-47B11.1, RERGL, INSM2, C15orf62, ANKRD34C, RP1-200G19.1, PHKA1P1, PCDHB15, PSMD7P1, FUT5, CTC-461H2.2, RP11-295D4.7, SCARA5, TMEM95, OPN1LW, RP11-478C6.5, RP11-330C7.3, HMGB4, SYS1-DBNDD2, HDC, SPACA4,
RP11-175B9.3, OR5AK4P, RP11-263C24.3, GJD4, ASS1P9, PTP4A1P7, RP11-415I12.2, RP11-526D8.11, CD300LD, AC087163.2, SLC35G5, SUMO2P19, RP11-681H10.1, TMEM225, DPT, RP11-732A19.1, PRADC1P1, RP11-631M6.2, S1PR3, AC121251.1, SUB1P4, RP5-966M1.5, RPL23AP23, RPS29P20, RP11-829H16.5,
ENSAP2, CCNI2, KB-1396H2.2, RP11-154P18.2, MAP3K6, RP11-750I4.2, GCNT1P1, RP13-210D15.1, RP11-530N7.2, CIR1P1, RP11-442P12.2, PABPC1P7, FOSL1P1, RP11-640N20.8, OR51A4, ELN, CH17-472G23.1, SUMO2P8, AP000654.5, DPRXP3, OR5B3, SEC61A2, RP11-160A9.3, PHYHIP, BMPER

Transcription factor: SOX10 (SRY-box transcription factor 10)
